Hypoplasia of the femoral head
Homo sapiens, Human Phenotype Ontology gene annotations

Underdevelopment of the femoral head.

Identifier: HP:0008802
Synonyms: Hypoplastic femoral head; Small femoral heads; Small head of thigh bone
Parent terms: is a Abnormal femoral head morphology; is a Aplasia/Hypoplasia involving the femoral head and neck

Genes with this phenotype in their diseases (5):
- SLC26A2 (solute carrier family 26 member 2): multiple epiphyseal dysplasia type 4 (OMIM:226900)
- IDUA (alpha-L-iduronidase): Hurler syndrome (OMIM:607014)
- IFNGR1 (interferon gamma receptor 1): immunodeficiency 27A (OMIM:209950)
- POP1 (POP1 ribonuclease P/MRP subunit): anauxetic dysplasia 2 (OMIM:617396)
- IFT54 (intraflagellar transport 54): Senior-Loken syndrome 9 (OMIM:616629, 2/8)
